Gene set: COG7
Species: Homo sapiens
Database: Enrichr library BioPlex 2017
Set type: proteins that physically interact with the named protein or belong to its complex
Resource: http://bioplex.hms.harvard.edu/

Genes (12):
- COMMD8 (COMM domain containing 8)
- DTNBP1 (dystrobrevin binding protein 1)
- CA14 (carbonic anhydrase 14)
- HACL2 (2-hydroxyacyl-CoA lyase 2)
- OPRM1 (opioid receptor mu 1)
- COG5 (component of oligomeric golgi complex 5)
- VSIG2 (V-set and immunoglobulin domain containing 2)
- BIN3 (bridging integrator 3)
- COG3 (component of oligomeric golgi complex 3)
- CD274 (CD274 molecule)
- COG6 (component of oligomeric golgi complex 6)
- BSG (basigin (Ok blood group))
